Organism: Homo sapiens
Source: ChEA3 tissue library, urinary
Content: genes co-expressed with the factor in samples of this tissue

Co-expressed genes (300):
ZNF493 CTD-2554C21.2 ZNF808 ZNF429 ZNF562 B4GALNT2 ERVW-1 ACOT11 ZNF280D FRK SZT2 ZNF44 GSTO2 ZNF37A ZNF564 EFCAB3 CFLAR POU5F2 LIMD1 TPM3P9 HLA-DQA1 TIGD1 INTU ZNF470 NOPCHAP1
SFT2D2 ZNF321P WHAMMP3 CATSPERB RP11-124L9.2 RP11-1023L17.1 CCDC125 POLR1HASP ADAM32 DMAC2L ALG11 ZNF264 ZNF717 CCDC30 IGFL4 DIP2C-AS1 SCART1 FAM228B DDHD1 RP11-453N18.1 POC1B CCDC90B ACSF3 ZNF28 RP11-308D16.2
DLEU1 HLA-L ZNF471 RP11-646I6.3 SLC22A25 C12orf76 EFHC1 FAM47E ZNF571 CDKL5 MTRFR ZNF788P LINC00680 ZNF736 ZC3H11D LCLAT1 GTF2IP7 WTIP SHISA9 TEX9 ZNF506 ESR2 PRDM7 FSIP2 KIAA1328
RP1-76C18.1 CA5B ZNF814 KYNU LCN15 REL APOL4 ALPK1 RDH16 ZNF320 PUS7L TPH2 FAM241A NPIPB4 AAK1 CYB5R4 ZNF37BP PFN1P2 CROCCP3 ZNF160 CSPG4P12 ZNF780A ZNF141 CCDC144A KIAA2012
RPAP2 RSKR SPTLC3 EFCAB5 ATP9B ZNF549 AMN1 ZNF154 ALOX12P2 NXNL2 ZNF333 ZNF345 AKR1B15 CCDC122 ZDHHC15 ACTR3C ZNF765 ZFP14 ZNF480 ZNF442 ZNF605 SLC35A3 UNC80 KLRD1 ZNF708
CECR7 DTWD1 ADGB CFAP69 MYLK3 FNTA RP5-1063M23.3 L3MBTL1 SPATA6L RP11-47I22.4 CYP3A5 ZNF519 CLN5 RP11-484L7.2 KCNB1 EFCAB6 GPATCH2L KPNA5 TTC6 TULP4 FAM186A FGF13 ZNF670-ZNF695 RP11-705C15.2 INO80C
WDPCP NEDD4 ZNF439 ZNF813 STK31 ST8SIA1 ODF2L ZSCAN30 ADAMTSL3 ABCA9 CTD-2311M21.2 EML6 ZNF417 LINS1 ANKRD20A19P ZNF83 CYB5R5 ZNF585A MCPH1 SMG1 ZNF785 SLFN12L SIDT1 AVL9 CCDC169
AC073333.1 USP3 APOBEC3G ASTN2 LONP2 MLANA SPPL2A ZBTB37 RP11-551L14.4 RP11-252A24.2 TMEM236 PEAK1 RASEF AC009060.1 ZNF846 GADL1 AC002429.5 OLA1P3 AL023806.1 TFPI GALR1 NAALADL2 SMG1P1 FBXO24 ZNF430
HNRNPA1P54 TPTEP1 CATSPER2 ABCC9 STK33 C12orf60 TMEM182 C4BPB NAIP DYNAP IPO5P1 IKZF3 RP11-188C12.2 CIITA ZNF440 TCAF2 MLYCD ZNF525 EMP2 STK3 GK5 ZNF790 ZNF701 SPATA17 FAM227B
TRMT44 SETMAR ZNF587B TMEM212 FBXO15 HELB NEGR1 RP3-449O17.1 ZNF426 ZNF799 ZSCAN5A TPRXL ERVFRD-1 SMIM8 TMC2 RRN3P3 GOLGA2P5 IQANK1 ZNF528 VPS13B RP11-10O17.1 TAOK1 ZNF26 TRIM4 SULT1B1
RP11-124L9.1 ZNF546 ZNF19 SPATA31G1 ZNF69 ZNF43 ZNF124 INTS6 CCDC83 RABGAP1L NBPF9 ZNF774 RP11-726G1.1 KLF8 PARP15 TTC7B DELEC1 MIPOL1 CAPS2 BAZ2B PGBD2 CTCFL RP11-455G16.1 ZNF91 MCTP2
NFX1 LRRC37B CHRM5 NPAP1 CRACR2A ZNF268 SRD5A1 KRABD5 TECRL ZNF441 ZNF555 INSL6 RPL3L AP000769.1 CARD14 USP6NL ZNF600 AP002962.1 TET2 HERC2P9 TRIM56 KCNV1 MYH7B ARL17B GOLGA8R

Transcription factor: ZNF611 (zinc finger protein 611)
